Gene set: PA(18:1(9Z)/18:1(11Z))
Species: Homo sapiens
Database: Harmonizome dataset HMDB Metabolites of Enzymes
Link: http://www.hmdb.ca/metabolites/HMDB07864
Set type: metabolite
Association: protein-metabolite associations by manual literature curation
Measurement: association by literature curation

Genes (60):
ACAP1, ACAP2, AGAP1, AGAP2, AGK, AGPAT1, AGPAT2, AGPAT3, AGPAT4, AGPAT5, ATP10A, ATP10B, ATP10D, ATP11A, ATP11B, ATP11C, ATP8A1, ATP8A2, ATP8B1, ATP8B2, ATP8B3, ATP8B4, ATP9A, CDS1, CDS2,
DDHD1, DDHD2, DGKA, DGKB, DGKD, DGKE, DGKG, DGKH, DGKI, DGKK, DGKQ, DGKZ, GPAT4, GPLD1, LCLAT1, LIPH, LIPI, MOGAT2, NAPEPLD, OSBPL1A, OSBPL2, PDE4D, PLCD3, PLD2, PLPP1,
PLPP2, PLPP3, PLPP4, PLPP5, PLPP6, PLPP7, PLPPR4, PLPPR5, PLTP, RAB11FIP2
